Organism: Schizosaccharomyces pombe
Source: Gene Ontology annotations
Aspect: biological process
Evidence codes: IBA biological aspect of ancestor; IEA electronic annotation

Genes annotated directly (1):
- ale1 (MBOAT family O-acyltransferase): involved in, IBA

Genes annotated directly: involved in, IEA (4):
dpm1, psd1, psd2, psd3

Further genes annotated to more specific terms (70):
arg82 arv1 atg6 ayr1 ayr2 bbl1 cho1 cho2 cld1 crd1 cwh43 dpm3 ect1 efr3 eki1 ept1 fab1 fig4 gaa1 gab1 gep4 gpc1 gpi1 gpi10 gpi12
gpi13 gpi14 gpi15 gpi16 gpi17 gpi18 gpi2 gpi3 gpi7 gpi8 gup1 gwt1 ipk1 its3 its8 kcs1 lsb6 mug84 ncs1 pbn1 pcy1 pga1 pga3 pgs1 pik1
pik3 pis1 pld1 pps1 ptn1 ptp4 sct1 slc1 smp3 SPOM_SPAC227.19C SPOM_SPAC630.12 SPOM_SPCC1450.15 stt4 syj1 syj2 tam41 ted1 vac14 vps38 vps66

GO term: glycerophospholipid biosynthetic process
The chemical reactions and pathways resulting in the formation of glycerophospholipids, any derivative of glycerophosphate that contains at least one O-acyl, O-alkyl, or O-alkenyl group attached to the glycerol residue.
Identifier: GO:0046474
Synonyms: glycerophospholipid anabolism; glycerophospholipid biosynthesis; glycerophospholipid formation; glycerophospholipid synthesis; phosphoglyceride biosynthesis; phosphoglyceride biosynthetic process
Parent terms: is a glycerophospholipid metabolic process; is a phospholipid biosynthetic process; is a glycerolipid biosynthetic process
Child terms with annotated genes: GPI anchor biosynthetic process (30); phosphatidylethanolamine biosynthetic process (8); phosphatidic acid biosynthetic process (9); phosphatidylglycerol biosynthetic process (4); phosphatidylcholine biosynthetic process (10); phosphatidylserine biosynthetic process (1); phosphatidylinositol biosynthetic process (5); CDP-diacylglycerol biosynthetic process (4); phosphatidylinositol phosphate biosynthetic process (15)
